Primary Hypothyroidism
Homo sapiens, Harmonizome dataset DisGeNET Gene-Disease Associations

A type of hypothyroidism that results from a defect in the thyroid gland. (Human Phenotype Ontology, HP_0000832)

Link: https://www.disgenet.org/browser/0/1/0/C4316995
Set type: disease
Association: gene-disease associations curated from genetic association studies
Measurement: genetic association by data aggregation from genome-wide association and other genetic association studies

Genes (18):
- BRD2 (bromodomain containing 2)
- CTLA4 (cytotoxic T-lymphocyte associated protein 4)
- CTNS (cystinosin, lysosomal cystine transporter)
- DDOST (dolichyl-diphosphooligosaccharide--protein glycosyltransferase non-catalytic subunit)
- FSHR (follicle stimulating hormone receptor)
- GH1 (growth hormone 1)
- GNAS (GNAS complex locus)
- NKX2-1 (NK2 homeobox 1)
- PSMB9 (proteasome 20S subunit beta 9)
- SLC26A4 (solute carrier family 26 member 4)
- SLC30A10 (solute carrier family 30 member 10)
- SLCO1C1 (solute carrier organic anion transporter family member 1C1)
- STAT1 (signal transducer and activator of transcription 1)
- TPO (thyroid peroxidase)
- TRHR (thyrotropin releasing hormone receptor)
- TSHB (thyroid stimulating hormone subunit beta)
- TSHR (thyroid stimulating hormone receptor)
- VEGFA (vascular endothelial growth factor A)
